Gene list: VCP
Species: Homo sapiens
Database: Harmonizome dataset Pathway Commons Protein-Protein Interactions
Description: valosin containing protein. The protein encoded by this gene is a member of a family that includes putative ATP-binding proteins involved in vesicle transport and fusion, 26S proteasome function, and assembly of peroxisomes. This protein, as a structural protein, is associated with clathrin, and heat-shock protein Hsc70, to form a complex. It has been implicated in a number of cellular events that are regulated during mitosis, including homotypic membrane fusion, spindle pole body function, and ubiquitin-dependent protein degradation. [provided by RefSeq, Jul 2008] (NCBI Entrez Gene Database, 7415)
Link: http://www.ncbi.nlm.nih.gov/gene/7415
Set type: interacting protein
Association: protein-protein associations from low-throughput or high-throughput protein-protein interaction data
Measurement: association by data aggregation

Genes (1800):
A2M, AAK1, AARS1, ABAT, ABCC12, ABCD1, ABCD3, ABCE1, ABCF1, ACAA1, ACACA, ACAD9, ACAT1, ACLY, ACO2, ACOT8, ACOX1, ACP1, ACSL1, ACSL3, ACSL4, ACSM3, ACTB, ACTC1, ACTG1,
ACTG2, ACTN1, ACTN2, ACTN3, ACTN4, ACTR2, ACTR3, ADAMTSL4, ADD1, ADK, ADRB2, ADRM1, AFDN, AFG3L2, AGK, AGPAT5, AGPS, AHCY, AHNAK, AIFM1, AIMP1, AIMP2, AK2, AKAP8L, AKR7A2,
AKT1, ALAD, ALB, ALDH18A1, ALDH1L2, ALDH2, ALDH3A2, ALDOA, ALDOC, ALG1, ALS2, ALYREF, AMFR, ANAPC7, ANKHD1, ANKLE2, ANKRD17, ANKZF1, ANP32A, ANP32B, ANXA1, ANXA2, ANXA5, ANXA7, AP1B1,
AP1G1, AP2A1, AP2A2, AP2B1, AP2M1, AP2S1, AP3B1, AP3B2, AP3D1, APEH, APEX1, APMAP, APOA1, APOB, APOE, APPL1, APRT, AR, ARCN1, ARF1, ARF5, ARF6, ARFGAP2, ARFGEF1, ARFGEF2,
ARG1, ARHGAP1, ARHGAP17, ARHGAP21, ARHGAP4, ARHGEF11, ARHGEF12, ARHGEF2, ARHGEF6, ARHGEF7, ARIH1, ARIH2, ARL2, ARL8B, ARPC2, ARPC3, ARPC4, ARRB1, ARRB2, ASAH1, ASNS, ASPH, ASPSCR1, ATAD1, ATAD3A,
ATAD3B, ATAD3C, ATG7, ATIC, ATL3, ATM, ATP1A1, ATP1A2, ATP1A3, ATP1A4, ATP1B3, ATP2A1, ATP2A2, ATP2A3, ATP2B1, ATP2B2, ATP2B3, ATP2B4, ATP4A, ATP5F1A, ATP5F1B, ATP5F1C, ATP5ME, ATP5MF, ATP5MK,
ATP5PB, ATP5PO, ATP6V1A, ATP6V1B2, ATP6V1D, ATP6V1H, ATR, ATXN1, ATXN10, ATXN2L, ATXN3, ATXN7, AUP1, AURKA, AURKB, AVPR2, AZI2, B3GNT1, BABAM2, BAD, BAG2, BAG6, BAIAP2L1, BAX, BCAP31,
BCAR3, BCCIP, BCLAF1, BID, BLVRB, BMP2K, BOLA2, BRAT1, BRCA1, BRSK2, BSG, BSN, BTRC, BUB3, BUD23, BYSL, BZW1, BZW2, C10orf90, CAAP1, CAB39, CACNA1C, CACYBP, CAD, CALCOCO2,
CALM1, CALR, CAMK1D, CAMK2D, CAMK2G, CAMKK2, CAND1, CANX, CAP1, CAPN1, CAPN2, CAPNS1, CAPRIN1, CAPZA1, CAPZB, CARD9, CARM1, CARS1, CASP7, CASP9, CASR, CAT, CAV1, CAVIN1, CBL,
CBX3, CCAR1, CCDC134, CCDC85C, CCNB1, CCNC, CCT2, CCT3, CCT4, CCT5, CCT6A, CCT7, CCT8, CD2AP, CD3D, CD3E, CD4, CDC25A, CDC27, CDC37, CDC42EP1, CDC42EP4, CDC73, CDIPT, CDK1,
CDK13, CDK19, CDK2, CDK2AP1, CDK3, CDK4, CDK5, CDK7, CDKN1A, CDKN1B, CDKN2AIP, CENPE, CENPF, CENPH, CEP55, CEPT1, CERS1, CFL1, CFTR, CHCHD3, CHD4, CHEK1, CHEK2, CHI3L1, CHLSN,
CHMP2A, CHMP4B, CHUK, CIDEC, CILK1, CIP2A, CIRBP, CKAP4, CLASP1, CLCC1, CLGN, CLIC1, CLN6, CLPB, CLPP, CLPTM1, CLPX, CLTA, CLTB, CLTC, CLTCL1, CNBP, CNDP2, CNOT1, CNOT10,
CNOT11, CNOT12, CNOT2, CNOT3, CNOT8, CNOT9, COASY, COG4, COG5, COIL, COLGALT1, COMMD1, COMMD6, COMT, COPA, COPB1, COPB2, COPE, COPG1, COPG2, COPS3, COPS5, COPS7A, COQ8A, CORO1C,
CORO7, COX4I1, COX5A, COX6B1, COXFA4, CPNE1, CPSF6, CPSF7, CPT1A, CRKL, CRMP1, CS, CSDE1, CSE1L, CSK, CSN2, CSNK1A1, CSNK1A1L, CSNK2A1, CSNK2B, CSTF1, CSTF3, CTNNA1, CTNNBL1, CTNND1,
CTPS1, CTPS2, CTSD, CTSH, CTTN, CUL1, CUL2, CUL3, CUL4A, CUL4B, CUL5, CUL7, CYB5R3, CYB5R4, CYCS, CYFIP1, CYFIP2, CYP51A1, CYRIA, CYRIB, DAGLB, DAP3, DARS1, DARS2, DAZAP1,
DBN1, DCAF11, DCAF7, DCD, DCPH1, DCTN2, DDB1, DDOST, DDR1, DDX1, DDX17, DDX18, DDX20, DDX21, DDX39B, DDX3X, DDX3Y, DDX4, DDX42, DDX5, DDX54, DDX6, DECR1, DERL1, DERL2,
DGAT2, DGCR6, DGKE, DGKZ, DHCR24, DHCR7, DHH, DHRS7, DHRS7B, DHX15, DHX16, DHX29, DHX30, DHX9, DIAPH1, DIAPH3, DIO2, DLAT, DLST, DNAJA1, DNAJA2, DNAJA3, DNAJA4, DNAJB1, DNAJB11,
DNAJB12, DNAJB9, DNAJC10, DNAJC13, DNAJC7, DNAJC9, DNM1, DNM1L, DNM2, DNM3, DNMT1, DOCK7, DOCK8, DPM1, DPYSL2, DRG1, DSC1, DSG1, DSP, DSTN, DTD1, DUSP9, DYNC1H1, DYNC1I2, DYNC1LI1,
DYNC1LI2, DYNLL1, EBNA1BP2, ECPAS, EDC4, EEA1, EEF1A1, EEF1A1P5, EEF1A2, EEF1B2, EEF1D, EEF1G, EEF2, EFTUD2, EIF2AK4, EIF2S1, EIF3A, EIF3B, EIF3C, EIF3D, EIF3E, EIF3F, EIF3G, EIF3H, EIF3I,
EIF3K, EIF3L, EIF4A1, EIF4A2, EIF4A3, EIF4B, EIF4E, EIF4G1, EIF4G2, EIF4G3, EIF4H, EIF5A, ELAVL1, ELMO2, ELOC, EMD, ENDOD1, ENO1, ENTR1, EPB41L3, EPHX1, EPN1, EPPK1, EPRS1, EPS15,
EPS15L1, ERGIC3, ERH, ERLEC1, ERLIN1, ERLIN2, ERP44, ESD, ESPL1, ESS2, ESYT1, ESYT2, ETF1, ETFA, EWSR1, EXOC5, EXOSC10, EZH2, EZR, F7, FAF1, FAF2, FAM120A, FANCD2, FANCI,
FAR1, FARSB, FASN, FAT1, FBF1, FBL, FBXO2, FBXO22, FBXO6, FBXW11, FCHSD2, FDFT1, FER, FERMT2, FERMT3, FHOD1, FIS1, FKBP15, FKBP1A, FKBP4, FKBP8, FLG2, FLII, FLNA, FLNB,
FLNC, FLOT1, FN1, FOXK1, FOXK2, FSCN1, FUBP1, FUBP3, FUS, G3BP1, G3BP2, G6PD, GAK, GALK1, GANAB, GAPDH, GARS1, GART, GATAD2A, GBF1, GCDH, GCN1, GDPD1, GEMIN4, GEMIN5,
GET4, GFPT1, GFPT2, GGA1, GGA2, GIGYF2, GLB1, GLRX3, GLUD1, GMPS, GNA12, GNA13, GNAI2, GNAI3, GNAL, GNAO1, GNAS, GNAT3, GNB1L, GNL3, GNPAT, GOLGA2, GOLGA4, GOLGA7, GOLGB1,
GOLPH3L, GOT1, GP1BB, GPAT4, GPI, GPRC5A, GRB2, GRIN2D, GRK2, GRK3, GRWD1, GSK3A, GSK3B, GSN, GSTK1, GSTP1, GTF2B, GTF2I, GTF3C1, GTF3C3, GTF3C4, GTF3C5, GTF3C6, GYS1, GZMK,
H1-1, H1-10, H1-2, H1-3, H1-4, H2AC21, H2AJ, H2AX, H2AZ2, H2BC13, H3-4, H4C6, HACD3, HADHA, HADHB, HARS1, HAT1, HAUS1, HAX1, HBA2, HBD, HBE1, HBG1, HBG2, HBZ,
HCLS1, HDAC2, HDAC5, HDAC6, HDHD5, HDLBP, HEATR1, HEATR3, HEBP2, HECTD1, HELLS, HERPUD1, HIF1A, HIGD1A, HIP1, HIP1R, HK2, HLA-A, HLA-B, HLA-C, HLA-DRB1, HM13, HMGA1, HMGB1, HMGB2,
HMGCR, HNF1A, HNRNPA0, HNRNPA1, HNRNPA2B1, HNRNPA3, HNRNPAB, HNRNPC, HNRNPCL1, HNRNPD, HNRNPDL, HNRNPF, HNRNPH1, HNRNPH2, HNRNPH3, HNRNPK, HNRNPL, HNRNPM, HNRNPR, HNRNPU, HNRNPUL1, HOOK1, HP1BP3, HRNR, HS1BP3,
HSBP1, HSD17B10, HSD17B12, HSD17B4, HSP90AA1, HSP90AA2P, HSP90AA4P, HSP90AB1, HSP90AB2P, HSP90AB4P, HSP90B1, HSPA1B, HSPA1L, HSPA4, HSPA4L, HSPA5, HSPA6, HSPA8, HSPA9, HSPB1, HSPBP1, HSPD1, HSPE1, HSPH1, HTATSF1,
HTT, HUWE1, HYOU1, IARS1, IDH1, IDH2, IDS, IFIH1, IGF2BP1, IGF2BP2, IGF2BP3, IGF2R, IGHG1, IHH, IKBIP, IKBKB, IKBKE, IKBKG, ILF2, ILF3, ILKAP, IMMT, IMPDH2, INF2, INPP4B,
INPPL1, INSIG1, INSIG2, IPO5, IPO7, IPO8, IPO9, IQCB1, IQGAP1, IRS4, ISG15, IST1, ITGA4, ITGA5, ITGB1, ITGB2, ITPR1, ITSN2, JAK2, JUP, KARS1, KCMF1, KCTD12, KDELR2, KDM3B,
KHSRP, KIAA2013, KIDINS220, KIF2C, KIF5A, KIF5B, KIF5C, KIFBP, KLC1, KLHDC2, KPNA2, KPNB1, KRT1, KRT10, KRT13, KRT14, KRT15, KRT16, KRT17, KRT18, KRT19, KRT2, KRT4, KRT5, KRT6A,
KRT6B, KRT6C, KRT7, KRT77, KRT78, KRT8, KRT80, KRT9, KTN1, KYNU, L3MBTL1, LAGE3, LAMB2, LANCL1, LARP1, LARP4B, LARS1, LCK, LCP1, LDHA, LEO1, LETM1, LGALS1, LGALS3BP, LGALS4,
LIMA1, LMAN1, LMAN2, LMBR1, LMNA, LMNB1, LMNB2, LONP1, LPCAT1, LPCAT2, LRBA, LRIG1, LRP11, LRPPRC, LRRC59, LRRC8C, LSM3, LYAR, LYPLA1, LYPLA2, LYPLAL1, LYZ, LZTR1, M6PR, MACC1,
MACF1, MACROD1, MACROH2A1, MAD2L1, MAGED1, MAGED2, MAIP1, MAN1B1, MAP1A, MAP1B, MAP1LC3A, MAP2K1, MAP3K1, MAP3K11, MAP3K14, MAP3K3, MAP3K7, MAP4, MAP7D3, MAPK1, MAPK13, MAPK14, MAPK3, MAPK8, MAPK8IP2,
MAPRE1, MARK2, MARK3, MARK4, MARS1, MAT2A, MATR3, MAX, MBD3, MBNL1, MCC, MCM2, MCM4, MCM5, MCM6, MCM7, MDH2, MDM2, MDN1, MED12, MED13, MED13L, MED14, MED15, MED16,
MED17, MED20, MED23, MED24, MED25, MED26, MED27, MED29, MED4, MED8, MED9, MELK, MEMO1, MFN2, MGME1, MICOS13, MIF, MLEC, MLF2, MMGT1, MOB1A, MOGS, MON2, MRE11, MRPL19,
MRPL43, MRPS18B, MRPS23, MRTO4, MSH2, MSH4, MSH6, MTA1, MTA2, MTDH, MTHFD1, MTHFD2, MTOR, MTREX, MTX1, MVP, MYBBP1A, MYC, MYH10, MYH9, MYL12A, MYL6, MYO18A, MYO1C, MYO1E,
MYO1F, MYOCD, NAA15, NAA38, NACA, NACA2, NAP1L1, NAPA, NASP, NAT10, NBEA, NCAPG, NCAPH, NCDN, NCKAP1L, NCLN, NCSTN, NDRG1, NDUFA2, NDUFA8, NDUFB10, NDUFS1, NDUFS2, NDUFS3, NEK2,
NEK9, NF1, NFKB2, NFKBIA, NFKBIB, NFKBIE, NGLY1, NHERF1, NIBAN1, NIF3L1, NIPSNAP1, NIPSNAP2, NLRX1, NMD3, NME1, NME2, NOLC1, NOMO1, NONO, NOP10, NOP2, NOP56, NOP58, NOS2, NPEPPS,
NPLOC4, NPM1, NQO1, NQO2, NRDC, NSDHL, NSF, NSFL1C, NSUN2, NTPCR, NUAK1, NUB1, NUCB2, NUCLEOLIN, NUDC, NUDT21, NUMA1, NUP107, NUP155, NUP188, NUP205, NUP210, NUP214, NUP54, NUP58,
NUP62, NUP93, OCIAD2, OGDH, OGDHL, OLA1, ONECUT1, OPA1, OPLAH, OPTN, OS9, OSBPL8, OSGEP, OTUB1, OTULINL, OXSR1, P4HB, PABPC1, PABPC3, PABPC4, PACRG, PAFAH1B3, PAICS, PAK5, PARP1,
PCBP1, PCBP2, PCK2, PCM1, PCMT1, PDCD10, PDCD4, PDCD6, PDCD6IP, PDE4D, PDHA1, PDHB, PDIA3, PDIA4, PDIA6, PDPK1, PDXDC1, PELO, PES1, PEX19, PFDN2, PFKL, PFKP, PFN1, PGAM5,
PGK1, PGM2, PGRMC1, PGRMC2, PHB1, PHB2, PHF5A, PHGDH, PHKA2, PHKG2, PI4KA, PICALM, PIGK, PIK3C2A, PIK3C2B, PIK3R2, PIKFYVE, PIM1, PIN1, PKLR, PKM, PKN1, PKN2, PLAA, PLCB3,
PLEC, PLIN3, PLK1, PLOD1, PLS1, PLS3, PLSCR1, PMVK, PNO1, PNP, POLD1, POLDIP2, POLR1A, POLR1C, POLR2A, POLR2B, POLR2E, POLR2H, POLR3C, POMP, PPA1, PPA2, PPFIBP1, PPIA, PPID,
PPIH, PPIL1, PPL, PPM1A, PPM1B, PPP1CA, PPP1CB, PPP1CC, PPP1R12A, PPP2CA, PPP2CB, PPP2R1A, PPP2R1B, PPP2R2A, PPP2R2D, PPP2R5C, PPP2R5E, PPP3CA, PPP6C, PPP6R3, PPT1, PRDX1, PRDX2, PRDX3, PRDX4,
PRDX6, PRKAA1, PRKAA2, PRKAB1, PRKAB2, PRKACA, PRKACB, PRKAG1, PRKAG2, PRKAR2A, PRKCA, PRKCD, PRKCSH, PRKDC, PRKN, PRMT1, PRMT3, PRMT5, PRP4K, PRPF19, PRPF3, PRPF31, PRPF4, PRPF6, PRPF8,
PRR4, PRRC2C, PRXL2A, PSAP, PSIP1, PSMA1, PSMA2, PSMA4, PSMA5, PSMA6, PSMA7, PSMB1, PSMB2, PSMB4, PSMB5, PSMC1, PSMC2, PSMC3, PSMC4, PSMC5, PSMC6, PSMD1, PSMD11, PSMD12, PSMD13,
PSMD14, PSMD2, PSMD3, PSMD4, PSMD6, PSMD7, PSMD9, PSME3, PSPC1, PTBP1, PTCRA, PTGES2, PTGES3, PTGS2, PTK2B, PTOV1, PTPN1, PTPN11, PTPN22, PTPN23, PTPN3, PTPN9, PTPRO, PUF60, PUM1,
PUS1, PYCR1, PYCR2, PYGB, QARS, QKI, RAB10, RAB11A, RAB11B, RAB11FIP5, RAB14, RAB1A, RAB1B, RAB2A, RAB35, RAB3GAP1, RAB3GAP2, RAB4A, RAB5B, RAB5C, RAB6A, RAB7A, RAB8A, RABGAP1, RAC1,
RAC2, RACK1, RAD23A, RAD23B, RAF1, RAI14, RAN, RANBP1, RANBP2, RANGAP1, RAP1B, RAP2B, RAP2C, RARS1, RAVER1, RBBP4, RBBP7, RBFOX2, RBM10, RBM14, RBM23, RBM3, RBM4, RBMX, RCC1,
RCC2, RCN2, RDH11, RDH13, RELCH, RFC3, RFC4, RFC5, RHBDD2, RHBDL3, RHO, RIF1, RMP64, RNF103, RNF126, RNF19A, RNF2, RNF31, RNF7, RNH1, RNPEP, ROCK2, RPA1, RPL10, RPL10A,
RPL11, RPL12, RPL13, RPL13A, RPL14, RPL15, RPL17, RPL18, RPL18A, RPL19, RPL21, RPL22, RPL23, RPL23A, RPL24, RPL26, RPL27, RPL27A, RPL29, RPL3, RPL30, RPL31, RPL32, RPL35, RPL35A,
RPL36, RPL37A, RPL38, RPL4, RPL5, RPL6, RPL7, RPL7A, RPL8, RPLP0, RPLP1, RPLP2, RPN1, RPN2, RPS10, RPS11, RPS12, RPS13, RPS14, RPS15A, RPS16, RPS17, RPS18, RPS19, RPS2,
RPS20, RPS21, RPS23, RPS24, RPS25, RPS26, RPS27, RPS27A, RPS28, RPS29, RPS3, RPS3A, RPS4X, RPS5, RPS6, RPS6KA1, RPS6KA2, RPS6KA3, RPS6KA4, RPS6KA6, RPS7, RPS8, RPS9, RPSA, RRBP1,
RRM1, RRP12, RSL1D1, RSU1, RTCB, RTN4, RUVBL1, RUVBL2, RXRB, S100A11, S100A7, S100A8, S100A9, S1PR5, SACM1L, SACS, SAFB, SAG, SAP18, SAR1B, SARNP, SARS1, SART3, SCAMP3, SCAP,
SCCPDH, SCD, SCFD1, SCFD2, SCHIP1, SCO2, SCRIB, SCYL1, SCYL2, SDCBP, SDF2L1, SDF4, SDHA, SDHB, SEC16A, SEC22B, SEC23A, SEC23B, SEC24C, SEC31A, SEC61A1, SEC61A2, SEC61B, SEC63, SEL1L,
SELENOS, SEM1, SEPTIN7, SERBP1, SERPINA1, SERPINA12, SERPINB8, SERPINH1, SESN2, SF1, SF3A1, SF3A3, SF3B1, SF3B2, SF3B3, SF3B4, SFPQ, SFTPC, SFXN3, SGK1, SGPL1, SH2D2A, SH3BP1, SHH, SHMT2,
SIK2, SIK3, SIN3A, SIRT7, SKP1, SLC16A1, SLC1A5, SLC25A1, SLC25A10, SLC25A11, SLC25A12, SLC25A13, SLC25A19, SLC25A21, SLC25A22, SLC25A24, SLC25A3, SLC25A33, SLC25A4, SLC25A5, SLC25A6, SLC2A1, SLC39A7, SLC3A2, SLC7A5,
SLIRP, SLX4, SMARCA4, SMARCA5, SMARCB1, SMARCC1, SMC1A, SMC3, SMC4, SMCHD1, SMURF1, SND1, SNRNP200, SNRNP70, SNRPA, SNRPD1, SNRPD2, SNRPD3, SNRPF, SNX3, SON, SPAG17, SPAG5, SPAST, SPATA7,
SPC24, SPIN1, SPIN3, SPR, SPRTN, SPTAN1, SPTBN1, SPTLC1, SPTLC2, SQOR, SQSTM1, SRC, SRI, SRM, SRP14, SRP68, SRP72, SRP9, SRPK1, SRPK2, SRPRA, SRPRB, SRRM2, SRSF1, SRSF11,
SRSF3, SRSF6, SRSF9, SSBP1, SSR1, SSR3, SSR4, SSRP1, ST13, STAG2, STAM2, STAT1, STAT2, STAT3, STAT5B, STAU1, STIP1, STK10, STK3, STK38, STK4, STMN1, STOM, STOML2, STON2,
STRAP, STT3A, STT3B, STUB1, STX5, STXBP2, SUB1, SUCLA2, SUMO1, SUMO2, SUMO4, SUN2, SUPT16H, SUPT6H, SURF4, SUZ12, SVIP, SYK, SYMPK, SYNCRIP, SYNE1, SYVN1, TAB1, TAF1, TAF6L,
TAGLN2, TANK, TARDBP, TARS1, TARS2, TAX1BP1, TBC1D10B, TBC1D15, TBC1D9B, TBCD, TBK1, TBKBP1, TCERG1, TCOF1, TCP1, TECR, TELO2, TERF2, TFAM, TFE3, TFG, TFRC, TGM3, THOC2, THRAP3,
TIAL1, TIMM13, TIMM23, TIMM44, TIMM50, TIMMDC1, TKT, TM9SF4, TMED10, TMED2, TMED9, TMEM161A, TMEM33, TMOD3, TMPO, TMPRSS13, TMX1, TNFRSF14, TNIK, TNK1, TNK2, TNPO1, TNPO2, TNPO3, TOM1,
TOM1L1, TOMM22, TOMM34, TOMM40, TOMM70, TOP1, TOP2A, TOR1AIP1, TP53, TP53BP1, TP63, TPD52L2, TPI1, TPM1, TPP1, TPR, TRAF6, TRAFD1, TRAP1, TRIM13, TRIM21, TRIM25, TRIM28, TRIP12, TRIP13,
TSG101, TSLIG3B, TTC4, TTC9C, TTI1, TTK, TTLL12, TUBA1A, TUBA1B, TUBA1C, TUBA3C, TUBA4A, TUBAL3, TUBB, TUBB1, TUBB2A, TUBB2B, TUBB3, TUBB4A, TUBB4B, TUBB6, TUBB8, TUBGCP2, TUFM, TXN,
TXN2, TXNDC5, TYMS, U2AF2, UACA, UBA1, UBA5, UBA52, UBA7, UBAP2L, UBB, UBC, UBD, UBE2J1, UBE2L3, UBE2M, UBE2NL, UBE2S, UBE3C, UBE4A, UBE4B, UBL4A, UBL5, UBOX5, UBQLN1,
UBR1, UBR4, UBR5, UBXN1, UBXN10, UBXN11, UBXN2A, UBXN2B, UBXN4, UBXN6, UBXN7, UBXN8, UCK2, UFD1, UGDH, UGGT1, UGP2, ULK3, UNC45A, UPF1, UPF2, UQCRC2, USP10, USP15, USP7,
USP9X, UTP18, VAC14, VAMP8, VAPA, VAPB, VARS1, VASP, VAT1, VAV1, VBP1, VCAM1, VCF1, VCL, VCPIP1, VDAC1, VDAC2, VDAC3, VHL, VIL1, VIM, VPS35, VPS45, VPS4A, VPS50,
VPS53, VPS54, VTA1, WAC, WAPL, WASHC5, WDR1, WDR36, WDR43, WDR6, WDR77, WDR82, WEE1, WNK1, WRAP73, WRN, WRNIP1, XPO1, XPO4, XPO5, XPO7, XPOT, XRCC4, XRCC5, XRCC6,
YARS1, YBEY, YBX1, YBX3, YES1, YME1L1, YOD1, YTHDF2, YWHAB, YWHAE, YWHAG, YWHAH, YWHAQ, YWHAZ, ZAP70, ZBTB4, ZFAND2B, ZFR, ZMPSTE24, ZNF326, ZNF676, ZNFX1, ZRANB2, ZWILCH, ZYX
